# Memory Cd8+ T Cell (id:413)

Organism: Homo sapiens
Source: Enrichr library HuBMAP ASCT plus B augmented w RNAseq Coexpression
Set type: marker genes of a cell type
Resource: https://hubmapconsortium.github.io/ccf-asct-reporter/

Genes (103):
TRAV8-2, GZMH, SCML4, TRAV8-4, TRAV8-6, GIMAP1, GPR174, TRAV12-1, GIMAP4, TRAV29DV5, GZMB, PRF1, CD28, JAML, CD8A, TRBV3-1, TRBV7-9, ITGA1, TRAV13-2, TRAV19, SH2D1A, TBX21, TRAV12-2, TRBV19, CCR5,
CD3E, TRAT1, TRBV6-1, GZMA, NKG7, ZAP70, TIGIT, FCRL6, CST7, TRDV1, TRBV20-1, IFNG, TRBC1, CTLA4, GZMK, TRBV7-8, PTGDR, TRBV6-2, TRAV12-3, TRAV13-1, TRBV2, TRBV7-2, IL2RB, CD8B, TRAV5,
PYHIN1, CXCR6, XCL2, CD3G, TRBV6-5, TRBC2, LCK, TRGV10, CD247, UBASH3A, SIRPG, FASLG, TRAV21, CD40LG, TRBV29-1, TRAV14DV4, TRBV9, P2RY10, ICOS, TRAV8-3, ZNF831, TRAV9-2, CD5, SLAMF6, TRAV26-1,
TNFSF8, CD3D, TRAC, GPR171, TRBV4-1, TRGC2, GIMAP5, CD6, GZMM, TRAV4, TRAV1-2, GBP5, THEMIS, TRAV17, KLRB1, ZNF683, GNLY, TRDC, ITK, IL18RAP, TRBV27, GRAP2, GIMAP7, KLRC4-KLRK1, TRBV5-1,
KLRK1, CD2, CD96
